Organism: Mus musculus
Source: Mouse Genome Informatics, Mammalian Phenotype annotations of single-gene genotypes

Genes whose perturbation gives this phenotype (10):
- gdn (golden): gdn/gdn PMID:3164745
- Kit (Kit proto-oncogene receptor tyrosine kinase): Kit<W-v>/Kit<W-v> PMID:1490901; Kit<tm1Alf>/Kit<tm1Alf> PMID:8898216
- Lyst (lysosomal trafficking regulator): Lyst<bg>/Lyst<bg> PMID:5590154; Lyst<bg-grey>/Lyst<bg-grey> PMID:16518687
- Mitf (melanogenesis associated transcription factor): Mitf<mi-vit>/Mitf<mi-vit> PMID:3578491; Mitf<mi-tg>/Mitf<mi-tg> PMID:8513335; Mitf<mi-tg>/Mitf<+> PMID:8513335
- Myo5a (myosin VA): Myo5a<d>/Myo5a<d> PMID:8962090
- Prkcz (protein kinase C, zeta): Prkcz<tm1a(EUCOMM)Wtsi>/Prkcz<tm1a(EUCOMM)Wtsi> PMID:24652767
- Rab27a (RAB27A, member RAS oncogene family): Rab27a<ash>/Rab27a<ash>
- skc30: skc30/skc30 PMID:12955145
- skc31: skc31/skc31 PMID:12955145
- wn (white nose): wn/wn PMID:10384053

Further genes annotated to more specific terms (55):
Adamts20, Ap3b1, Arcn1, Atp7a, Bace2, Bcl2, Bloc1s3, Bloc1s4, Bloc1s5, Bloc1s6, Braf, Clcn7, Dct, Dtnbp1, Ece1, Eda, Edn3, Ednrb, Elovl3, Fas, Fig4, Foxn1, Fscn1, Gata3, Gpr143,
Hgf, Hps1, Hps3, Hps4, Krt17, Kxd1, Lef1, Liph, Lmna, Mc1r, Mlana, Mpzl3, Ndp, Ostm1, Pah, Pmel, Pou1f1, Rab38, Rhbdf2, S1pr2, Slc24a5, Slc26a4, Sox10, Stra6, Tpcn2,
Trappc6a, Tyr, Tyrp1, Vps33a, Zdhhc21

Phenotype: abnormal melanocyte morphology
any structural anomaly of the cells that produce pigment
Identifier: MP:0002877
Synonyms: abnormal melanocytes
Parent terms: is a pigmentation phenotype
Child terms with annotated genes: abnormal strial intermediate cell morphology (10); abnormal hair follicle melanocyte morphology (16); abnormal melanosome morphology (45); abnormal dermal melanocyte morphology (1); abnormal epidermal melanocyte morphology (4); abnormal retina melanocyte morphology (6); abnormal choroid melanocyte morphology (4); abnormal melanocyte number (2); abnormal melanocyte differentiation (1)
